GO term: positive regulation of stomatal complex development
Species: Arabidopsis thaliana
Database: Gene Ontology annotations
Description: Any process that activates or increases the frequency, rate or extent of stomatal complex development.
Identifier: GO:2000123
Parent terms: is a positive regulation of post-embryonic development; is a regulation of stomatal complex development
Regulates: positively regulates stomatal complex development
Aspect: biological process
Evidence codes: IDA direct assay; IEA electronic annotation; IGI genetic interaction

Genes annotated directly (3):
- CYC3B (mitotic-like cyclin 3B from Arabidopsi): acts upstream of or within, IGI with CYCA2;4, CYCA2;1 PMID:21772250
- CYCA2;3 (CYCLIN A2;3): acts upstream of or within, IGI with CYCA2;4, CYC3B PMID:21772250; IGI with CYCA2;4, CYCA2;1 PMID:21772250
- STOMAGEN (stomagen): acts upstream of or within, IDA PMID:20010603 | involved in, IEA
